positive regulation of clathrin-dependent endocytosis
Schizosaccharomyces pombe, Gene Ontology annotations

Any process that activates or increases the frequency, rate or extent of clathrin-mediated endocytosis.

Identifier: GO:2000370
Synonyms: positive regulation of clathrin coated pit-dependent endocytosis; positive regulation of clathrin-mediated endocytosis
Parent terms: is a positive regulation of receptor-mediated endocytosis; is a regulation of clathrin-dependent endocytosis
Regulates: positively regulates clathrin-dependent endocytosis
Aspect: biological process
Evidence codes: IGI genetic interaction; ISO sequence orthology

Genes annotated directly (3):
- ppb1 (calcium-dependent serine/threonine protein phosphatase calcineurin catalytic subunit Ppb1): involved in, ISO PMID:32421152
- hhp2 (serine/threonine protein kinase (CK1 family) Hhp2): involved in, IGI with hhp1 PMID:16990132
- hhp1 (serine/threonine protein kinase (CK1 family) Hhp1): involved in, IGI with hhp2 PMID:16990132

Genes annotated directly: involved in, ISO (5):
- cki1 (serine/threonine protein kinase (CK1 family) Cki1)
- cki2 (serine/threonine protein kinase (CK1 family) Cki2)
- cki3 (serine/threonine protein kinase (CK1 family) Cki3)
- rho1 (Rho family GTPase Rho1)
- rho5 (Rho family GTPase Rho5)
